Organism: Mus musculus
Source: singleCellBase
Tissue: Retina

Markers, PMID 31399471 (3):
- Btg2 (BTG anti-proliferation factor 2)
- Sstr2 (somatostatin receptor 2)
- Penk (preproenkephalin)

Cell type: Neuroblasts, Retina
Papers: Single-cell transcriptional logic of cell-fate specification and axon guidance in early born retinal neurons
